Relations of Homo sapiens TIMM8B in MSigDB transcription factor motif sets, through Pathway Commons

TIMM8B has its expression controlled by ELK1; ESRRA; FOXL1; GABPB1; SF1.